Organism: Homo sapiens
Source: ChEA3 tissue library, heart
Content: genes co-expressed with the factor in samples of this tissue

Co-expressed genes (300):
DELEC1, TMC2, FBXO15, CCDC30, ERVW-1, NXNL2, IQCF3, GCSAML, PATE4, UGT1A1, EPPIN, AC004076.7, LHFPL5, CCDC169, SLC22A25, CLDN20, SUCLG2P4, CSMD3, FCRL5, AC000367.1, CCDC122, CHP2, SPATA6L, POU5F2, AL023806.1,
C4BPB, DNAH11, MTRFR, TRAPPC3L, SERPINA10, RP11-749H20.3, INTU, EFHC1, TAS2R15P, CCDC144BP, ADAM32, SHC4, TAS2R30, RP11-453N18.1, CCDC83, KIAA0825, KYNU, XRCC2, RP11-203I2.2, AKR1B15, TMPRSS4, GPR18, NPAP1, EPS15P1, TTC34,
POTEC, IGFL4, DDHD1, EFCAB6, CHRM5, PGBD2, GPR52, CYB5R5, OMG, RP11-93L14.1, PSMD10P1, LECT2, IYD, EFCAB5, RTTN, CLEC2D, ANKLE1, STK33, RANBP17, HSPD1P11, TBC1D32, RP11-108A14.2, CFAP221, CYP46A1, CTCFL,
TAS2R18P, RALGAPA1P1, RP11-393I2.2, ZDHHC15, GVQW1, LRRTM3, ZBP1, GSTO2, IFNW1, RP11-10L12.2, RP11-119H12.4, TPH2, HELB, TEX35, WDFY3, SSX7, CFL1P3, DDX18P1, UTS2B, KLRD1, RP11-274J7.3, MBD5, RP11-1264N5.1, LRRC53, RP11-203L2.3,
PCDHA4, HNRNPA1P54, ZC3H11D, LCLAT1, FNDC9, ATP5F1AP10, ITK, ATAD2B, APOL4, RAD51B, ZNF660, RP11-52I18.1, ANKRD36, SIGLEC8, CCDC171, KCNRG, PABPC1P11, RP11-73E6.2, ARL17A, SRD5A1, SLC60A2, AC024067.1, APOBEC4, ZNF37BP, CLN5,
RAB11FIP1P1, BTF3L4P4, AC006994.1, GPR137C, CFL1P1, RPL12P24, RP11-330C7.3, RP11-311B14.1, AC003989.4, RP11-235P11.1, ANKRD36C, OFD1P17, DCP1B, RP1-76C18.1, NOTCH2NLA, ERCC6L2, CDK4P1, BIRC6, ABCC13, DGKH, TCEANC2, PCDH9, NOPCHAP1, RAX2, RP11-568G11.4,
RPS4XP5, TNRC6B, ZNF562, PPIAL4G, CNTLN, MYO9A, KLKP1, EBLN2, ZNF780A, H1-1, RP11-455G16.1, RP11-420K10.1, CTD-2179L22.1, QRSL1P3, RDH16, MGAT4EP, RPL17P17, SPEF2, SV2C, PUS7L, KLRC1, MDM4, TRPM3, ZNF772, SHOC1,
ZNF519, ARGFXP2, MMS22L, LRRTM2, INSL4, RP11-415D17.1, ZNF407, ZNF480, TUT4, LINC02898, PPP1R9A, RPL7L1P10, LRRC37A4P, SHISA9, FBXW12, HNRNPRP1, PDE6A, CTD-2017C7.3, RP11-474L11.5, RP4-597J3.1, CENPC, RPS6P2, SMG1P3, SZT2, DMTF1,
HTRA4, ZNF429, RP11-351O1.4, CEP43, RP11-169L17.3, RP11-536C10.3, CEP192, CNKSR3, RP11-2J18.1, MMP7, SMG1, RAPGEF6, GGNBP1, KARS1P1, DNAH6, KATNAL2, AP004289.2, TRABD2A, RP11-99A14.1, RP11-320P11.1, OR7A5, ZSCAN30, SLC2A3P4, FAM227A, COL10A1,
NANOGP5, ZNF141, PRMT1P1, MLH3, UBN2, MAPK6P3, KMT2C, DLG2, PCM1, RP11-75A9.3, SOX5, HTR3B, RP11-74M13.4, RP11-407P18.1, ZNF37A, HDAC1P2, FAM151B, ZNF292, MAGI2, BDP1, ZNF254, MLLT10, FAM47E, ZNF26, PRH2,
AL138479.3, RP1L1, KCNJ6, SPICE1, ZNF445, FMO5, MAGEB10, RP11-216N14.7, MACF1, SETD2, FAM111B, PHB1P2, BLTP1, MYORG, EDDM3CP, SHPRH, PPP5D1P, AOX2P, ZNF85, TPRXL, SLFN12L, C8orf34, SULT1C2, AC006042.8, CDKL5,
AP000857.2, C2orf81, NR2C2, SF3A3P1, FPGT-TNNI3K, NIPBL, PIK3C3, RP11-22B10.3, RP11-21M7.2, ZNF451, RP11-317B17.4, STK3, ZNF776, RP11-571F15.2, KANSL1, KRT17P7, FGF13, ERBB4, MTCYBP14, CNTRL, RP11-64D22.1, UTRN, PAPOLB, MAK, KAT6B

Transcription factor: TIGD1 (tigger transposable element derived 1)
